Organism: Mus musculus
Source: Rat Genome Database disease ontology annotations
Further genes annotated only to more specific terms: 8027
Evidence codes: EXP inferred from experiment; IMP mutant phenotype; ISO sequence orthology

Genes annotated directly (117):
- Cnr1 (cannabinoid receptor 1): ISO from CTD PMID:29805589
- Sult1a1 (sulfotransferase family 1A, phenol-preferring, member 1): ISO PMID:18318428
- Bcl2 (B cell leukemia/lymphoma 2): severity, ISO PMID:18386458
- Ccl2 (C-C motif chemokine ligand 2): ISO from CTD PMID:17380299
- Erbb2 (erb-b2 receptor tyrosine kinase 2): ISO PMID:19078924 | disease progression, ISO PMID:18202752 | severity, ISO PMID:17945336
- Spop (speckle-type BTB/POZ protein): ISO from CTD PMID:23104009
- Ctnna1 (catenin alpha 1): disease progression, ISO PMID:16803534
- Erbb3 (erb-b2 receptor tyrosine kinase 3): ISO PMID:10537356
- Trp53 (transformation related protein 53): EXP from CTD PMID:7955072; ISO PMID:19078924
- Akr1c18 (aldo-keto reductase family 1, member C18): ISO from CTD PMID:16338060
- Rnf43 (ring finger protein 43): ISO from CTD PMID:25344691
- Dnmt3b (DNA methyltransferase 3B): ISO PMID:15721400
- Cdk2 (cyclin dependent kinase 2): disease progression, ISO PMID:17483252
- Pold1 (polymerase (DNA directed), delta 1, catalytic subunit): ISO from CTD PMID:23263490
- Tnfsf10 (tumor necrosis factor (ligand) superfamily, member 10): ISO from CTD PMID:20071162
- Plxna3 (plexin A3): ISO from CTD PMID:21933904
- Msh6 (mutS homolog 6): ISO from CTD PMID:10508506; ISO PMID:19078924
- Trpv1 (transient receptor potential cation channel, subfamily V, member 1): ISO from CTD PMID:32751388
- Sema3b (sema domain, immunoglobulin domain (Ig), short basic domain, secreted, (semaphorin) 3B): ISO from CTD PMID:21933904
- Hsd17b2 (hydroxysteroid (17-beta) dehydrogenase 2): ISO from CTD PMID:23200943
- Pten (phosphatase and tensin homolog): ISO from CTD PMID:12888921; ISO PMID:19078924; ISO PMID:9354433; 1 more | severity, ISO PMID:17317031
- Jazf1 (JAZF zinc finger 1): ISO from CTD PMID:18264096
- Cdk4 (cyclin dependent kinase 4): disease progression, ISO PMID:14648178
- Ogg1 (8-oxoguanine DNA-glycosylase 1): ISO PMID:22271435
- Phb1 (prohibitin 1): ISO PMID:10421803
- Cdkn1c (cyclin dependent kinase inhibitor 1C): ISO from CTD PMID:22064387
- Nrip1 (nuclear receptor interacting protein 1): ISO from CTD PMID:27348297
- Six1 (sine oculis-related homeobox 1): ISO from CTD PMID:27259717
- Esr1 (estrogen receptor 1 (alpha)): ISO from CTD PMID:24185510
- Igf1r (insulin-like growth factor I receptor): ISO from CTD PMID:21442237
- Mapk3 (mitogen-activated protein kinase 3): treatment, ISO PMID:24917306
- Nfe2l2 (nuclear factor, erythroid derived 2, like 2): ISO from CTD PMID:20530669
- Tert (telomerase reverse transcriptase): ISO PMID:11078809
- Cdkn2a (cyclin dependent kinase inhibitor 2A): severity, ISO PMID:16837908
- Chd4 (chromodomain helicase DNA binding protein 4): ISO from CTD PMID:23104009
- Fhit (fragile histidine triad gene): ISO PMID:10873085
- Srd5a2 (steroid 5 alpha-reductase 2): ISO from CTD PMID:23200943
- Cxcl15 (C-X-C motif chemokine ligand 15): ISO from CTD PMID:17380299
- Stat3 (signal transducer and activator of transcription 3): ISO PMID:17311011
- Jag1 (jagged 1): ISO PMID:18691378
- Egf (epidermal growth factor): severity, ISO PMID:25416211
- Dcn (decorin): ISO from CTD PMID:16804899
- Srsf10 (serine and arginine-rich splicing factor 10): ISO from CTD PMID:21072693
- Igfbp3 (insulin-like growth factor binding protein 3): ISO PMID:15159305
- Lasp1 (LIM and SH3 protein 1): ISO from CTD PMID:28232485
- Calb2 (calbindin 2): ISO PMID:18604736
- Met (met proto-oncogene, receptor tyrosine kinase): ISO PMID:11719459
- Akr1b10 (aldo-keto reductase family 1, member B10): ISO from CTD PMID:23146748
- Rb1 (RB transcriptional corepressor 1): ISO PMID:14648178
- Cd46 (CD46 antigen, complement regulatory protein): ISO PMID:10637067
- Fbxw7 (F-box and WD-40 domain protein 7): ISO from CTD PMID:23104009
- Abcc9 (ATP-binding cassette, sub-family C member 9): ISO from CTD PMID:23104009
- Map3k4 (mitogen-activated protein kinase kinase kinase 4): ISO from CTD PMID:23104009
- Suz12 (SUZ12 polycomb repressive complex 2 subunit): ISO from CTD PMID:18264096
- Ctnnb1 (catenin beta 1): ISO PMID:17349568; ISO PMID:19078924 | disease progression, ISO PMID:16803534
- Skp2 (S-phase kinase-associated protein 2): ISO PMID:15220466
- Mir200c (microRNA 200c): ISO from CTD PMID:22569286
- Msh3 (mutS homolog 3): ISO from CTD
- Ccnd1 (cyclin D1): ISO PMID:18306533; ISO from CTD PMID:29232554
- Ncapg (non-SMC condensin I complex, subunit G): ISO from CTD PMID:34480403
- Amhr2 (anti-Mullerian hormone type 2 receptor): ISO PMID:17988723
- Pgr (progesterone receptor): ISO from CTD PMID:23200943
- Cyp11a1 (cytochrome P450, family 11, subfamily a, polypeptide 1): ISO from CTD PMID:23200943
- Trpv2 (transient receptor potential cation channel, subfamily V, member 2): ISO from CTD PMID:32751388
- Mlh1 (mutL homolog 1): ISO PMID:19078924
- Socs3 (suppressor of cytokine signaling 3): ISO from CTD PMID:16804899
- Cd44 (CD44 antigen): ISO PMID:16308159 | disease progression, ISO PMID:14658589
- Cdkn1b (cyclin dependent kinase inhibitor 1B): ISO PMID:15188025
- Pgm2 (phosphoglucomutase 2): ISO PMID:508567
- Sult2b1 (sulfotransferase family, cytosolic, 2B, member 1): ISO from CTD PMID:25437045
- Akr1c20 (aldo-keto reductase family 1, member C20): ISO from CTD PMID:16338060
- St14 (suppression of tumorigenicity 14 (colon carcinoma)): disease progression, ISO PMID:19443387
- Hoxa10 (homeobox A10): ISO from CTD PMID:21670700
- Hoxa11 (homeobox A11): ISO from CTD PMID:16804899
- Ercc2 (excision repair cross-complementing rodent repair deficiency, complementation group 2): susceptibility, ISO PMID:26349749
- Zeb1 (zinc finger E-box binding homeobox 1): ISO from CTD PMID:18622689
- Arid1a (AT-rich interaction domain 1A): ISO from CTD PMID:23104009
- Timp3 (tissue inhibitor of metalloproteinase 3): disease progression, ISO PMID:12798711
- Tspyl2 (TSPY-like 2): ISO from CTD PMID:23104009
- Cdh1 (cadherin 1): ISO from CTD PMID:8075649
- Trp73 (transformation related protein 73): ISO PMID:16928264 | susceptibility, ISO PMID:15723718
- Apc (APC, WNT signaling pathway regulator): IMP PMID:24474556
- Kras (Kras proto-oncogene, GTPase): ISO PMID:19078924; ISO PMID:19960433
- Flt1 (FMS-like tyrosine kinase 1): disease progression, ISO PMID:10831352 | severity, ISO PMID:12485477
- Mthfr (methylenetetrahydrofolate reductase): ISO from CTD PMID:17301261
- Cnr2 (cannabinoid receptor 2): ISO from CTD PMID:29805589
- Hdac2 (histone deacetylase 2): disease progression, ISO PMID:18714364
- Dnmt1 (DNA methyltransferase 1): ISO PMID:15721400
- Cdkn1a (cyclin dependent kinase inhibitor 1A): ISO PMID:16837908 | susceptibility, ISO PMID:15099969
- Birc5 (baculoviral IAP repeat-containing 5): ISO from CTD PMID:19363521
- Ep300 (E1A binding protein p300): ISO from CTD PMID:23104009
- Spink1 (serine peptidase inhibitor, Kazal type 1): ISO PMID:9891532
- Hnf1b (HNF1 homeobox B): ISO from CTD PMID:39887605
- Vegfa (vascular endothelial growth factor A): ISO from CTD PMID:17380299
- Hdac1 (histone deacetylase 1): disease progression, ISO PMID:18714364
- Fgfr2 (fibroblast growth factor receptor 2): ISO PMID:18552176; ISO from CTD PMID:21936542 | susceptibility, ISO PMID:18785201
- Myc (Myc proto-oncogene, bHLH transcription factor): ISO from CTD PMID:26656844
- Cdkn2b (cyclin dependent kinase inhibitor 2B): ISO PMID:23361049
- Mmp2 (matrix metallopeptidase 2): disease progression, ISO PMID:17009991
- Pawr (pro-apoptotic WT1 regulator): ISO from CTD PMID:15877079
- Ptgs2 (prostaglandin-endoperoxide synthase 2): disease progression, ISO PMID:18416056
- Akr1b1 (aldo-keto reductase family 1 member B): ISO from CTD PMID:23146748
- Mlh3 (mutL homolog 3): ISO from CTD
- Star (steroidogenic acute regulatory protein): ISO from CTD PMID:23200943
- Rnf144b (ring finger protein 144B): ISO from CTD PMID:29724995
- Sema3f (sema domain, immunoglobulin domain (Ig), short basic domain, secreted, (semaphorin) 3F): ISO from CTD PMID:21933904
- Ezh2 (enhancer of zeste 2 polycomb repressive complex 2 subunit): ISO from CTD PMID:21903722
- Msh2 (mutS homolog 2): ISO PMID:11920468; ISO PMID:17925543
- Inha (inhibin alpha): ISO PMID:15745937
- Gsk3b (glycogen synthase kinase 3 beta): treatment, ISO PMID:23941783
- Kdr (kinase insert domain protein receptor): ISO PMID:12485477 | disease progression, ISO PMID:11745191
- Pik3cb (phosphatidylinositol-4,5-bisphosphate 3-kinase catalytic subunit beta): ISO PMID:17427168
- Chfr (checkpoint with forkhead and ring finger domains): ISO from CTD PMID:17143476
- Esr2 (estrogen receptor 2 (beta)): ISO from CTD PMID:25437045
- Erbb4 (erb-b2 receptor tyrosine kinase 4): ISO PMID:10537356
- Lnpep (leucyl/cystinyl aminopeptidase): ISO PMID:15491750
- Pik3ca (phosphatidylinositol-4,5-bisphosphate 3-kinase catalytic subunit alpha): ISO PMID:19078924

Shown not to apply (2):
- Ogg1 : no association, ISO PMID:22544315
- Sult1a1 : no association, ISO PMID:18497059

Disease: Endometrial Neoplasms
Tumors or cancer of ENDOMETRIUM, the mucous lining of the UTERUS. These neoplasms can be benign or malignant. Their classification and grading are based on the various cell types and the percent of undifferentiated cells.
Identifier: DOID:9007715
Synonyms: Endometrial Neoplasm; neoplasm of endometrium; tumor of endometrium
Parent terms: is a endometrial disease; is a Uterine Neoplasms
Child terms with annotated genes: endometrial cancer (8112); endometrial stromal tumor (1); Endometrial Intraepithelial Neoplasia (1)
